Eyeball
Rattus norvegicus, miEAA, Published expressed tissue mature

microRNAs (281):
rno-let-7a-1-3p, rno-let-7a-5p, rno-let-7b, rno-let-7b-3p, rno-let-7c-5p, rno-let-7d, rno-let-7d-3p, rno-let-7e, rno-let-7f-5p, rno-let-7i, rno-miR-1-3p, rno-miR-1-5p, rno-miR-100-5p, rno-miR-101a-3p, rno-miR-101b-3p, rno-miR-103-3p, rno-miR-106b-5p, rno-miR-107-3p, rno-miR-10a-5p, rno-miR-10b-5p, rno-miR-1188-3p, rno-miR-1224, rno-miR-124-3p, rno-miR-124-5p, rno-miR-1249,
rno-miR-125a-3p, rno-miR-125a-5p, rno-miR-125b-5p, rno-miR-126a-3p, rno-miR-126a-5p, rno-miR-127-3p, rno-miR-127-5p, rno-miR-128-3p, rno-miR-129-1-3p, rno-miR-129-2-3p, rno-miR-129-5p, rno-miR-130a-3p, rno-miR-130b-3p, rno-miR-132-3p, rno-miR-133a-3p, rno-miR-133a-5p, rno-miR-133b-3p, rno-miR-135a-5p, rno-miR-135b-5p, rno-miR-136-3p, rno-miR-136-5p, rno-miR-137-3p, rno-miR-138-5p, rno-miR-139-3p, rno-miR-139-5p,
rno-miR-140-3p, rno-miR-140-5p, rno-miR-141-3p, rno-miR-142-3p, rno-miR-143-3p, rno-miR-145-5p, rno-miR-146a-5p, rno-miR-146b-5p, rno-miR-148b-3p, rno-miR-150-5p, rno-miR-151-5p, rno-miR-152-3p, rno-miR-153-3p, rno-miR-154-3p, rno-miR-154-5p, rno-miR-15b-5p, rno-miR-16-5p, rno-miR-17-5p, rno-miR-181a-1-3p, rno-miR-181a-5p, rno-miR-181b-5p, rno-miR-181c-5p, rno-miR-181d-5p, rno-miR-182, rno-miR-183-3p,
rno-miR-183-5p, rno-miR-184, rno-miR-185-5p, rno-miR-186-5p, rno-miR-188-5p, rno-miR-18a-5p, rno-miR-190a-5p, rno-miR-191a-3p, rno-miR-192-5p, rno-miR-193a-3p, rno-miR-194-5p, rno-miR-1949, rno-miR-195-5p, rno-miR-199a-3p, rno-miR-199a-5p, rno-miR-19a-3p, rno-miR-19b-3p, rno-miR-200a-3p, rno-miR-200b-3p, rno-miR-200c-3p, rno-miR-202-3p, rno-miR-203a-3p, rno-miR-204-3p, rno-miR-204-5p, rno-miR-205,
rno-miR-206-3p, rno-miR-20a-5p, rno-miR-20b-5p, rno-miR-21-5p, rno-miR-210-3p, rno-miR-211-3p, rno-miR-211-5p, rno-miR-212-3p, rno-miR-214-3p, rno-miR-218a-5p, rno-miR-219a-5p, rno-miR-22-3p, rno-miR-22-5p, rno-miR-221-3p, rno-miR-222-3p, rno-miR-223-3p, rno-miR-224-5p, rno-miR-23a-3p, rno-miR-23b-3p, rno-miR-24-2-5p, rno-miR-24-3p, rno-miR-25-3p, rno-miR-26a-5p, rno-miR-26b-5p, rno-miR-27a-3p,
rno-miR-27b-3p, rno-miR-28-5p, rno-miR-290, rno-miR-296-5p, rno-miR-298-5p, rno-miR-2985, rno-miR-299a-5p, rno-miR-29a-3p, rno-miR-29a-5p, rno-miR-29b-3p, rno-miR-29c-3p, rno-miR-29c-5p, rno-miR-300-3p, rno-miR-301a-3p, rno-miR-3085, rno-miR-30a-3p, rno-miR-30a-5p, rno-miR-30b-3p, rno-miR-30b-5p, rno-miR-30c-1-3p, rno-miR-30c-2-3p, rno-miR-30c-5p, rno-miR-30d-5p, rno-miR-30e-3p, rno-miR-30e-5p,
rno-miR-31a-3p, rno-miR-31a-5p, rno-miR-320-3p, rno-miR-322-3p, rno-miR-322-5p, rno-miR-323-3p, rno-miR-324-3p, rno-miR-324-5p, rno-miR-325-3p, rno-miR-325-5p, rno-miR-326-3p, rno-miR-327, rno-miR-328a-3p, rno-miR-329-3p, rno-miR-33-5p, rno-miR-331-3p, rno-miR-331-5p, rno-miR-335, rno-miR-337-3p, rno-miR-337-5p, rno-miR-338-3p, rno-miR-340-3p, rno-miR-340-5p, rno-miR-341, rno-miR-342-3p,
rno-miR-342-5p, rno-miR-344a-3p, rno-miR-345-5p, rno-miR-347, rno-miR-34a-5p, rno-miR-34b-5p, rno-miR-34c-5p, rno-miR-350, rno-miR-352, rno-miR-3544, rno-miR-3547, rno-miR-3549, rno-miR-3558-3p, rno-miR-3559-5p, rno-miR-3573-3p, rno-miR-3580-3p, rno-miR-3584-5p, rno-miR-3588, rno-miR-3593-3p, rno-miR-3593-5p, rno-miR-361-5p, rno-miR-362-3p, rno-miR-363-3p, rno-miR-365-3p, rno-miR-369-3p,
rno-miR-369-5p, rno-miR-374-5p, rno-miR-375-3p, rno-miR-376a-3p, rno-miR-376b-3p, rno-miR-376b-5p, rno-miR-376c-3p, rno-miR-378a-3p, rno-miR-378a-5p, rno-miR-379-5p, rno-miR-380-3p, rno-miR-381-3p, rno-miR-382-3p, rno-miR-382-5p, rno-miR-384-3p, rno-miR-384-5p, rno-miR-409a-3p, rno-miR-409a-5p, rno-miR-410-3p, rno-miR-411-3p, rno-miR-411-5p, rno-miR-421-3p, rno-miR-423-5p, rno-miR-425-5p, rno-miR-429,
rno-miR-431, rno-miR-433-3p, rno-miR-434-3p, rno-miR-434-5p, rno-miR-450a-5p, rno-miR-451-5p, rno-miR-455-3p, rno-miR-455-5p, rno-miR-466b-2-3p, rno-miR-466b-3p, rno-miR-466b-5p, rno-miR-483-3p, rno-miR-483-5p, rno-miR-484, rno-miR-487b-3p, rno-miR-494-3p, rno-miR-495, rno-miR-496-3p, rno-miR-497-5p, rno-miR-499-5p, rno-miR-500-3p, rno-miR-505-3p, rno-miR-505-5p, rno-miR-511-3p, rno-miR-532-3p,
rno-miR-532-5p, rno-miR-539-5p, rno-miR-542-5p, rno-miR-543-3p, rno-miR-551b-3p, rno-miR-582-3p, rno-miR-582-5p, rno-miR-592, rno-miR-598-3p, rno-miR-652-3p, rno-miR-652-5p, rno-miR-664-3p, rno-miR-667-3p, rno-miR-672-5p, rno-miR-674-3p, rno-miR-702-3p, rno-miR-7a-1-3p, rno-miR-7a-5p, rno-miR-7b, rno-miR-872-5p, rno-miR-92a-3p, rno-miR-92b-3p, rno-miR-93-5p, rno-miR-96-3p, rno-miR-96-5p,
rno-miR-98-5p, rno-miR-99a-3p, rno-miR-99a-5p, rno-miR-99b-5p, rno-miR-9a-3p, rno-miR-9a-5p
